GO term: phototransduction, visible light
Species: Macaca mulatta
Database: Gene Ontology annotations
Description: The sequence of reactions within a cell required to convert absorbed photons from visible light into a molecular signal. A visible light stimulus is electromagnetic radiation that can be perceived visually by an organism; for organisms lacking a visual system, this can be defined as light with a wavelength within the range 380 to 780 nm.
Identifier: GO:0007603
Synonyms: visual cascade; visual transduction
Parent terms: is a phototransduction; is a detection of visible light
Child terms with annotated genes: G protein-coupled opsin signaling pathway (4)
Aspect: biological process
Evidence codes: IBA biological aspect of ancestor; IEA electronic annotation; ISS sequence or structural similarity

Genes annotated directly (5):
- CHRM1 (cholinergic receptor muscarinic 1): involved in, ISS (occurs in pinealocyte)
- GNA11 (G protein subunit alpha 11): involved in, ISS (occurs in pinealocyte)
- GNAT1 (G protein subunit alpha transducin 1): involved in, IBA; IEA
- GNAT2 (G protein subunit alpha transducin 2): involved in, IEA
- GNAT3 (G protein subunit alpha transducin 3): involved in, IBA

Further genes annotated to more specific terms (3):
- OPN1LW (opsin 1, long wave sensitive)
- OPN1MW (opsin 1, medium wave sensitive)
- PDE6C (phosphodiesterase 6C)
